Organism: Homo sapiens
Source: Harmonizome dataset Sanger Dependency Map Cancer Cell Line Proteomics
Set type: cell line
Association: gene-cell line associations by differential expression of genes across cell lines
Measurement: protein expression by mass spectrometry

Higher abundance (99):
EIF4A2 RFC5 DHX38 TMED2 CAB39 ATG7 MDN1 GALK2 USP47 NELFB PPP4R2 PXK NLE1 TMEM97 POLRMT LYPLA2 DNAJC21 MAPK14 VPS25 CTCF ELP3 SNX3 POLR2L POLD1 ABT1
HTT SRP68 VPS36 COPS5 MYLK CALR CROCC BLMH SLC25A10 SERPINE2 TECR RPF2 CAT PER1 RAB6A WDR82 TRMT2A ATG5 EFR3A CDK4 ECHDC1 EP400 PPP3CA P4HB ZC3H6
PNP TTI2 CSF3 SYNCRIP SEC24B PSMD3 FANCD2 FGF2 XPO5 GRN GBE1 CWC22 CTSG ITPR1 VARS1 POLR3A GTF3C4 PSMG2 DEF6 CWF19L1 CNPY3 ABCE1 NUDCD1 ABRACL NISCH
COASY HSD3B1 THOC7 FGB SRPK1 ANKRD27 TRAPPC4 CUTA RAB4A CDC42EP4 EIF3L EIF4A3 RNASET2 RPL3 PSMD12 DCXR KCNAB2 SAP30 AP3B1 PREP NUDT3 AGRN TEX2 DPEP1

Lower abundance (98):
- ACOT9 (acyl-CoA thioesterase 9)
- AIFM1 (apoptosis inducing factor mitochondria associated 1)
- AKAP13 (A-kinase anchoring protein 13)
- ARID3A (AT-rich interaction domain 3A)
- ARPC5L (actin related protein 2/3 complex subunit 5 like)
- ASB7 (ankyrin repeat and SOCS box containing 7)
- ATP6AP2 (ATPase H+ transporting accessory protein 2)
- BNIP1 (BCL2 interacting protein 1)
- C11orf98 (chromosome 11 open reading frame 98)
- CALU (calumenin)
- CDH2 (cadherin 2)
- CELF1 (CUGBP Elav-like family member 1)
- CLN6 (CLN6 transmembrane ER protein)
- CLTCL1 (clathrin heavy chain like 1)
- COX19 (cytochrome c oxidase assembly factor COX19)
- COX5A (cytochrome c oxidase subunit 5A)
- CTNND1 (catenin delta 1)
- DLST (dihydrolipoamide S-succinyltransferase)
- DYNLL1P7 (dynein light chain LC8-type 1 pseudogene 7)
- EMC2 (ER membrane protein complex subunit 2)
- EMD (emerin)
- FABP5P11 (fatty acid binding protein 5 pseudogene 11)
- FAHD2A (fumarylacetoacetate hydrolase domain containing 2A)
- FBXO22 (F-box protein 22)
- FDX1 (ferredoxin 1)
- FH (fumarate hydratase)
- FSD1 (fibronectin type III and SPRY domain containing 1)
- FUNDC2 (FUN14 domain containing 2)
- FUS (FUS DNA/RNA binding protein)
- GLRX5 (glutaredoxin 5)
- GNB2 (G protein subunit beta 2)
- GRSF1 (G-rich RNA sequence binding factor 1)
- GTF3C1 (general transcription factor IIIC subunit 1)
- HAS1 (hyaluronan synthase 1)
- HINT2 (histidine triad nucleotide binding protein 2)
- HNRNPAB (heterogeneous nuclear ribonucleoprotein A/B)
- HNRNPC (heterogeneous nuclear ribonucleoprotein C)
- HNRNPH1 (heterogeneous nuclear ribonucleoprotein H1)
- HSD17B10 (hydroxysteroid 17-beta dehydrogenase 10)
- HSPA9 (heat shock protein family A (Hsp70) member 9)
- HSPD1 (heat shock protein family D (Hsp60) member 1)
- LAMTOR2 (late endosomal/lysosomal adaptor, MAPK and MTOR activator 2)
- LARP4 (La ribonucleoprotein 4)
- LOC102724978
- LOC105375357
- MAN2C1 (mannosidase alpha class 2C member 1)
- MAP2K6 (mitogen-activated protein kinase kinase 6)
- MARK2 (microtubule affinity regulating kinase 2)
- MBTD1 (mbt domain containing 1)
- MECR (mitochondrial trans-2-enoyl-CoA reductase)
- MED10 (mediator complex subunit 10)
- MRPL21 (mitochondrial ribosomal protein L21)
- NDUFAF4 (NADH:ubiquinone oxidoreductase complex assembly factor 4)
- NDUFB10 (NADH:ubiquinone oxidoreductase subunit B10)
- NDUFB11 (NADH:ubiquinone oxidoreductase subunit B11)
- NHERF2 (NHERF family PDZ scaffold protein 2)
- NOA1 (nitric oxide associated 1)
- NR4A2 (nuclear receptor subfamily 4 group A member 2)
- OR4A7P (olfactory receptor family 4 subfamily A member 7 pseudogene)
- OXA1L (OXA1L mitochondrial inner membrane insertase)
- PEX1 (peroxisomal biogenesis factor 1)
- PGRMC1 (progesterone receptor membrane component 1)
- POSTN (periostin)
- RBM10 (RNA binding motif protein 10)
- RBM12B (RNA binding motif protein 12B)
- RBM14 (RNA binding motif protein 14)
- RMDN3 (regulator of microtubule dynamics 3)
- RPLP1 (ribosomal protein lateral stalk subunit P1)
- RPS26 (ribosomal protein S26)
- S100A10 (S100 calcium binding protein A10)
- SCO1 (synthesis of cytochrome C oxidase 1)
- SFT2D2 (SFT2 domain containing 2)
- SLC25A35 (solute carrier family 25 member 35)
- SLC25A6 (solute carrier family 25 member 6)
- SLIRP (SRA stem-loop interacting RNA binding protein)
- SMIM20 (small integral membrane protein 20)
- SNORA49 (small nucleolar RNA, H/ACA box 49)
- SNRPE (small nuclear ribonucleoprotein polypeptide E)
- SPTLC1 (serine palmitoyltransferase long chain base subunit 1)
- SRFBP1 (serum response factor binding protein 1)
- SRSF10 (serine and arginine rich splicing factor 10)
- SRSF9 (serine and arginine rich splicing factor 9)
- SSBP1 (single stranded DNA binding protein 1)
- STOML2 (stomatin like 2)
- SYF2 (SYF2 pre-mRNA splicing factor)
- TIMM10B (translocase of inner mitochondrial membrane 10B)
- TIMM8B (translocase of inner mitochondrial membrane 8 homolog B)
- TMED7 (transmembrane p24 trafficking protein 7)
- TRIP11 (thyroid hormone receptor interactor 11)
- TSLIG1 (tRNA splicing ligase complex subunit 1)
- TUBB4A (tubulin beta 4A class IVa)
- UBXN4 (UBX domain protein 4)
- WARS2 (tryptophanyl tRNA synthetase 2, mitochondrial)
- WDR44 (WD repeat domain 44)
- ZC3H14 (zinc finger CCCH-type containing 14)
- ZC3H8 (zinc finger CCCH-type containing 8)
- ZFPL1 (zinc finger protein like 1)
- ZWINT (ZW10 interacting kinetochore protein)

Gene list: EM-2
cell line derived from Chronic Myelogenous Leukemia Tumour (Cell Model Passports, SIDM01047)
Link: https://cellmodelpassports.sanger.ac.uk/passports/SIDM01047
